Organism: Homo sapiens
Source: Harmonizome dataset GO Biological Process Annotations 2023
Set type: biological process
Association: gene-biological process associations from curated gene annotations
Measurement: association by literature curation

Genes (10):
- GUCY1A1 (guanylate cyclase 1 soluble subunit alpha 1)
- GUCY1B1 (guanylate cyclase 1 soluble subunit beta 1)
- GUCY2C (guanylate cyclase 2C)
- GUCY2D (guanylate cyclase 2D, retinal)
- GUCY2F (guanylate cyclase 2F, retinal)
- NPPA (natriuretic peptide A)
- NPPB (natriuretic peptide B)
- NPPC (natriuretic peptide C)
- NPR1 (natriuretic peptide receptor 1)
- NPR2 (natriuretic peptide receptor 2)

Gene set: cGMP biosynthetic process
The chemical reactions and pathways resulting in the formation of cyclic GMP, guanosine 3',5'-phosphate. (Gene Ontology, GO_0006182)
Link: http://amigo.geneontology.org/amigo/term/GO_0006182
